CAAX-protein geranylgeranyltransferase activity
Schizosaccharomyces pombe, Gene Ontology annotations

Catalysis of the reaction: geranylgeranyl diphosphate + protein-cysteine = S-geranylgeranyl-protein + diphosphate. This reaction is the formation of a thioether linkage between the C-1 atom of the geranylgeranyl group and a cysteine residue fourth from the C-terminus of the protein. The protein substrates have the C-terminal sequence CA1A2X, where the terminal residue, X, is preferably leucine and A2 should not be aromatic. Known substrates include most g-subunits of heterotrimeric G proteins and Ras-related GTPases such as members of the Ras and Rac/Rho families.

Identifier: GO:0004662
Synonyms: geranylgeranyl-diphosphate:protein-cysteine geranyltransferase activity; geranylgeranyltransferase type I activity; GGTase-I activity; GGTaseI activity
Parent terms: is a protein geranylgeranyltransferase activity
Aspect: molecular function
Evidence codes: IBA biological aspect of ancestor; IDA direct assay; IEA electronic annotation; IMP mutant phenotype; ISS sequence or structural similarity

Genes annotated directly (2):
- cwg2 (geranylgeranyltransferase type 1 beta subunit Cwg2): contributes to, IDA (has input rho1) PMID:9781874; IBA | enables, IMP PMID:8262067; IEA; ISS
- cwp1 (geranylgeranyltransferase type 1 alpha subunit Cwp1): contributes to, IDA PMID:9781874; IBA | enables, IEA

Complexes and other annotated entities (1):
- Protein geranylgeranyltransferase complex: enables, IDA PMID:9781874
